negative regulation of hemopoiesis
Homo sapiens, Harmonizome dataset GO Biological Process Annotations 2015

Any process that stops, prevents or reduces the frequency, rate or extent of hemopoiesis. (Gene Ontology, GO_1903707)

Link: http://amigo.geneontology.org/amigo/term/GO:1903707
Set type: biological process

Genes (104):
- ADIPOQ (adiponectin, C1Q and collagen domain containing)
- APCS (amyloid P component, serum)
- BCL6 (BCL6 transcription repressor)
- BMP4 (bone morphogenetic protein 4)
- C1QC (complement C1q C chain)
- CARTPT (CART prepropeptide)
- CCL3 (C-C motif chemokine ligand 3)
- CD74 (CD74 molecule)
- CDC73 (cell division cycle 73)
- CDK6 (cyclin dependent kinase 6)
- CIB1 (calcium and integrin binding 1)
- CTLA4 (cytotoxic T-lymphocyte associated protein 4)
- CTNNB1 (catenin beta 1)
- CTR9 (CTR9 component of Paf1/RNA polymerase II complex)
- CUL4A (cullin 4A)
- CYLD (CYLD lysine 63 deubiquitinase)
- DLL1 (delta like canonical Notch ligand 1)
- DTX1 (deltex E3 ubiquitin ligase 1)
- ERBB2 (erb-b2 receptor tyrosine kinase 2)
- FBXO7 (F-box protein 7)
- FLT3 (fms related receptor tyrosine kinase 3)
- FOXJ1 (forkhead box J1)
- FOXP3 (forkhead box P3)
- FSTL3 (follistatin like 3)
- GABPA (GA binding protein transcription factor subunit alpha)
- GATA2 (GATA binding protein 2)
- GLI3 (GLI family zinc finger 3)
- GPR55 (G protein-coupled receptor 55)
- GPR68 (G protein-coupled receptor 68)
- HES1 (hes family bHLH transcription factor 1)
- HES5 (hes family bHLH transcription factor 5)
- HLA-G (major histocompatibility complex, class I, G)
- HLX (H2.0 like homeobox)
- HMGB3 (high mobility group box 3)
- HOXA5 (homeobox A5)
- HOXA7 (homeobox A7)
- HOXA9 (homeobox A9)
- HOXB8 (homeobox B8)
- ID2 (inhibitor of DNA binding 2)
- IFNA2 (interferon alpha 2)
- IFNB1 (interferon beta 1)
- IFNL1 (interferon lambda 1)
- IHH (Indian hedgehog signaling molecule)
- IL4 (interleukin 4)
- IL4R (interleukin 4 receptor)
- INHA (inhibin subunit alpha)
- INHBA (inhibin subunit beta A)
- INPP4B (inositol polyphosphate-4-phosphatase type II B)
- IRF1 (interferon regulatory factor 1)
- JAK3 (Janus kinase 3)
- KLF13 (KLF transcription factor 13)
- LDB1 (LIM domain binding 1)
- LEO1 (LEO1 component of Paf1/RNA polymerase II complex)
- LILRB1 (leukocyte immunoglobulin like receptor B1)
- LILRB4 (leukocyte immunoglobulin like receptor B4)
- LMO2 (LIM domain only 2)
- LOC102725035 (leukocyte immunoglobulin-like receptor subfamily B member 3)
- LRRC17 (leucine rich repeat containing 17)
- LTF (lactotransferrin)
- LYN (LYN proto-oncogene, Src family tyrosine kinase)
- MAFB (MAF bZIP transcription factor B)
- MEIS1 (Meis homeobox 1)
- MEIS2 (Meis homeobox 2)
- MIXL1 (Mix paired-like homeobox)
- MYC (MYC proto-oncogene, bHLH transcription factor)
- N4BP2L2 (NEDD4 binding protein 2 like 2)
- NF1 (neurofibromin 1)
- NFKBIA (NFKB inhibitor alpha)
- NFKBID (NFKB inhibitor delta)
- NOTCH1 (notch receptor 1)
- NRARP (NOTCH regulated ankyrin repeat protein)
- PAF1 (PAF1 component of Paf1/RNA polymerase II complex)
- PF4 (platelet factor 4)
- PGLYRP1 (peptidoglycan recognition protein 1)
- PGLYRP2 (peptidoglycan recognition protein 2)
- PGLYRP3 (peptidoglycan recognition protein 3)
- PGLYRP4 (peptidoglycan recognition protein 4)
- PIK3R1 (phosphoinositide-3-kinase regulatory subunit 1)
- PRMT1 (protein arginine methyltransferase 1)
- PTK2B (protein tyrosine kinase 2 beta)
- PTPN2 (protein tyrosine phosphatase non-receptor type 2)
- RARA (retinoic acid receptor alpha)
- RBM15 (RNA binding motif protein 15)
- RC3H1 (ring finger and CCCH-type domains 1)
- SFRP1 (secreted frizzled related protein 1)
- SHH (sonic hedgehog signaling molecule)
- SKIC8 (SKI8 subunit of superkiller complex)
- SOCS5 (suppressor of cytokine signaling 5)
- STAT5A (signal transducer and activator of transcription 5A)
- STAT5B (signal transducer and activator of transcription 5B)
- THOC5 (THO complex subunit 5)
- TLR3 (toll like receptor 3)
- TLR4 (toll like receptor 4)
- TMEM176A (transmembrane protein 176A)
- TMEM176B (transmembrane protein 176B)
- TNFSF4 (TNF superfamily member 4)
- TOB2 (transducer of ERBB2, 2)
- TWIST2 (twist family bHLH transcription factor 2)
- ZBTB16 (zinc finger and BTB domain containing 16)
- ZBTB46 (zinc finger and BTB domain containing 46)
- ZC3H8 (zinc finger CCCH-type containing 8)
- ZFP36 (ZFP36 zinc finger CCCH-type)
- ZFPM1 (zinc finger protein, FOG family member 1)
- ZNF675 (zinc finger protein 675)
